Organism: Homo sapiens
Source: Human Phenotype Ontology gene annotations

Genes with this phenotype in their diseases (1):
- NF1 (neurofibromin 1): 17q11 microdeletion syndrome (ORPHA:97685, occasional)

Further genes annotated to more specific terms (3):
- MYH11 (myosin heavy chain 11)
- ANO1 (anoctamin 1)
- NOS3 (nitric oxide synthase 3)

Phenotype: Cerebral artery stenosis
Narrowing or constriction of the inner surface (lumen) of a cerebral artery.
Identifier: HP:0012492
Synonyms: Narrowing of a cerebral artery
Parent terms: is a Abnormal cerebral artery morphology
Child terms with annotated genes: Middle cerebral artery stenosis (2); Anterior cerebral artery stenosis (2); Posterior cerebral artery stenosis (3)
